# respiratory chain complex IV assembly

Organism: Gallus gallus
Source: Gene Ontology annotations
Aspect: biological process
Evidence codes: IBA biological aspect of ancestor; IEA electronic annotation

The aggregation, arrangement and bonding together of a set of components to form respiratory chain complex IV (also known as cytochrome c oxidase), the terminal member of the respiratory chain of the mitochondrion and some aerobic bacteria. Cytochrome c oxidases are multi-subunit enzymes containing from 13 subunits in the mammalian mitochondrial form to 3-4 subunits in the bacterial forms.

Genes annotated directly (4):
- COA6 (cytochrome c oxidase assembly factor 6): involved in, IEA; IBA
- MT-CO3: involved in, IEA
- A0A1D5PWK8: involved in, IEA
- SCO2 (SCO2, cytochrome c oxidase assembly protein): involved in, IEA

Further genes annotated to more specific terms (16):
A0A8V0X6D9, APOPT1, BCS1L, C12orf73, CEP89, COA3, COX11, COX14, COX18, COX20, FASTKD3, SMIM20, SMIM4, STMP1, SURF1, TIMM21

Identifier: GO:0008535
Synonyms: cytochrome c oxidase complex assembly
Parent terms: is a cytochrome complex assembly
Child terms with annotated genes: mitochondrial respiratory chain complex IV assembly (19)
